Disease: aortic valve disease 1
Species: Saccharomyces cerevisiae S288C
Database: Alliance of Genome Resources disease annotations
Description: A bicuspid aortic valve disease that has material basis in heterozygous mutation in the NOTCH1 gene on chromosome 9q34.
Identifier: DOID:0080333
Synonyms: AOVD1
Parent terms: is a autosomal dominant disease; is a bicuspid aortic valve disease; is a congenital heart disease; is a Calcification of Aortic Valve
Evidence codes: IEA electronic annotation

Associated genes (2):
- NPP1 (nucleotide diphosphatase/phosphodiesterase NPP1): marker via orthology, IEA based on Enpp1 (Rno)
- NPP2 (nucleotide diphosphatase/phosphodiesterase NPP2): marker via orthology, IEA based on Enpp1 (Rno)
